Compounds and their targets, Probes & Drugs
Organism: Homo sapiens
Each line gives the genes, then the name.

EIF4A1 (cellular pActivity 8.26) -> eIF4A3-IN-16
EIF4A1 (cellular pActivity 8.28) -> PD200685
EIF4A1 (cellular pActivity 8.5) -> CR-1-31B
EIF4A3 (biochemical pActivity 4.35); EIF4A2 (biochemical pActivity 4.75); EIF4A1 (biochemical pActivity 5.51; cellular pActivity 6.56) -> HIPPURISTANOL
EIF4A3 (biochemical pActivity 4.51) -> (R)-eIF4A3-IN-2
EIF4A3 (biochemical pActivity 4.92) -> PD242606
EIF4A3 (biochemical pActivity 6.96) -> eIF4A3-IN-2
EIF4A3 (biochemical pActivity 6.98) -> eIF4A3-IN-1
EIF4E (biochemical pActivity 4.36) -> PD069890
EIF4E (biochemical pActivity 4.87); EIF4G1 (biochemical pActivity 4.87) -> PD103111
EIF4E (biochemical pActivity 5.59) -> PD059598
EIF4E (biochemical pActivity 6.28) -> PD060023
EIF4E (cellular pActivity 4.25) -> PD056154
EIF4E (inhibitor; covalent) -> PD195057
EIF4E (inhibitor; covalent) -> PD195059
EIF4EBP1 (biochemical pActivity 7.72) -> eIF4E-IN-2
EIF5B (inhibitor; biochemical pActivity 5.73); TOP2B (inhibitor; biochemical pActivity 5.76); DHCR24 (inhibitor; biochemical pActivity 5.82) -> GSK1398472
EIS (biochemical pActivity 4.97) -> WAY-338031
ELANE (biochemical pActivity 10.14) -> BAY-85-8501
ELANE (biochemical pActivity 10.51) -> BAY-85-8501 (racemic)
ELANE (biochemical pActivity 10.89) -> WIN-63759
ELANE (biochemical pActivity 10.96) -> Pyrimidinone derivative 4
ELANE (biochemical pActivity 4.41) -> TECTOQUINONE
ELANE (biochemical pActivity 4.75) -> PD185147
ELANE (biochemical pActivity 4.82) -> PD182925
ELANE (biochemical pActivity 5.02); ADORA1 (biochemical pActivity 5.18) -> PD127826
ELANE (biochemical pActivity 5.05) -> L-680833
ELANE (biochemical pActivity 5.1) -> PD181356
ELANE (biochemical pActivity 5.31); PRTN3 (biochemical pActivity 4.68); SIRT2 (biochemical pActivity 5.62) -> Neutrophil elastase inhibitor 5
ELANE (biochemical pActivity 5.34) -> PD182200
ELANE (biochemical pActivity 5.35) -> PD181263
ELANE (biochemical pActivity 5.47) -> (1H-pyrazol-1-yl)(o-tolyl)methanone
ELANE (biochemical pActivity 5.6); PLAU (biochemical pActivity 5.6) -> PD120337
ELANE (biochemical pActivity 5.85) -> PD218909
ELANE (biochemical pActivity 5.92) -> MIDESTEINE
ELANE (biochemical pActivity 6.27) -> Bornyl (3,4,5-trihydroxy)-cinnamate
ELANE (biochemical pActivity 6.54) -> ICI-200880
ELANE (biochemical pActivity 6.54) -> PD187093
ELANE (biochemical pActivity 6.6); CTRC (biochemical pActivity 5.57) -> PD178058
ELANE (biochemical pActivity 6.63) -> PD181067
